Gene list: taf9
Species: Homo sapiens
Database: Harmonizome dataset GeneRIF Biological Term Annotations
Description: TAF9 RNA polymerase II, TATA box binding protein (TBP)-associated factor, 32kDa. Initiation of transcription by RNA polymerase II requires the activities of more than 70 polypeptides. The protein that coordinates these activities is transcription factor IID (TFIID), which binds to the core promoter to position the polymerase properly, serves as the scaffold for assembly of the remainder of the transcription complex, and acts as a channel for regulatory signals. TFIID is composed of the TATA-binding protein (TBP) and a group of evolutionarily conserved proteins known as TBP-associated factors or TAFs. TAFs may participate in basal transcription, serve as coactivators, function in promoter recognition or modify general transcription factors (GTFs) to facilitate complex assembly and transcription initiation. This gene encodes one of the smaller subunits of TFIID that binds to the basal transcription factor GTF2B as well as to several transcriptional activators such as p53 and VP16. In human, TAF9 and AK6 (GeneID: 102157402) are two distinct genes that share 5' exons. A similar but distinct gene (TAF9L) has been found on the X chromosome and a pseudogene has been identified on chromosome 19. Alternative splicing results in multiple transcript variants. [provided by RefSeq, Sep 2013] (NCBI Entrez Gene Database, 6880)
Set type: biological term
Association: gene-biological term associations from literature-supported statements describing functions of genes
Measurement: association by literature curation

Genes (3):
- TAF9 (TATA-box binding protein associated factor 9)
- SUPT7L (SPT7 like, STAGA complex subunit gamma)
- TP53 (tumor protein p53)
